Gene list: Multiple endocrine neoplasia type 1
Species: Homo sapiens
Database: Enrichr library Rare Diseases GeneRIF ARCHS4 Predictions
Set type: genes associated with a disease
Resource: https://www.ncbi.nlm.nih.gov/gene/about-generif

Genes (200):
SUPT5H, PNPLA6, TATDN2, ACTN4, UPF1, PIEZO1, RAVER1, TRAF7, TRRAP, KDM5C, MAFG, ABCD1, MTA2, CHMP4B, NUMA1, GAA, ERF, SRCAP, GPR107, CLUH, RAI1, PLXNB2, PCNX3, SLC4A2, FAM120A,
DLST, RAD23B, ZSWIM8, PTBP1, ABCC1, ZNF865, HUWE1, SUPT6H, MPRIP, PPP1R9B, PKM, LMNA, SEC16A, NCOR2, CIC, AKT1S1, ISY1-RAB43, GATAD2A, POLR2A, DVL3, NIBAN2, TFE3, NUCB1, SNX9, NFE2L1,
INF2, HCFC1, TAOK2, INTS1, INPPL1, ZNF598, EEF2, ATXN2L, TGOLN2, TRIP10, ESYT2, GALNT2, MAFK, SCAF1, CAPN2, APH1A, RNF40, HNRNPL, TIMP2, RAB1B, ELF4, TPM4, U2AF2, RAB35, PRRC2A,
CERS2, MINK1, CCDC71, ANKRD52, EIF3B, PRPF8, SDF4, ACIN1, SETD1A, KHNYN, CLPTM1, FBRS, ABL1, ATP13A3, PRKCSH, SURF4, OGFR, MMP14, PIM3, STRN4, WDR1, HNRNPUL1, USF2, BCL9L, ANXA11,
NOP9, TICAM1, SF1, CAPNS1, TRIM28, WDR81, NACC1, FOSL2, MAZ, UBE3C, CENPB, HNRNPUL2-BSCL2, NPLOC4, UBTF, PLEKHM2, PPP6R1, ECE1, CDC42BPB, P4HB, GNB1, ZC3H7B, MGAT1, CALR, HDGF, LAMP1,
UBE2Z, SLC38A10, MAPKAPK2, SQSTM1, AKT1, KHSRP, SMG5, REXO1, IER3, TRAPPC10, SBNO2, MYO9B, BLTP2, ACTN1, DCAF15, MGAT4B, TMEM127, FLII, LASP1, CNOT3, PTPN23, ZDHHC5, LMNB2, MYOF, NAGLU,
CTDNEP1, SBF1, SEPTIN9, TLN1, INCENP, SEC61A1, GANAB, GNAI2, FAM168B, NELFB, PRPF19, MYH9, SLC39A7, GNB2, SART1, ANAPC2, GCN1, SENP3, KLF16, RAB5C, EIF4G1, SPSB1, CCAR2, PHRF1, ARHGEF2,
LRP10, GAK, DNM2, FURIN, SKI, TMEM259, LRRC59, MYO1C, NDST1, CTDSP2, GRINA, BAG6, SZRD1, FLNA, TNIP1, TBC1D9B, YKT6, MOGS, HDLBP, IRAK1, AP3D1, CHPF2, SCRIB, XAB2, TRIM25
